# dry eye syndrome

Organism: Caenorhabditis elegans
Source: Alliance of Genome Resources disease annotations
Evidence codes: IEA electronic annotation

A lacrimal apparatus disease that is characterized by persistent irritation or burning of the coreneal surface.

Associated genes (13):
- C05C9.1 (BPI2 domain-containing protein): implicated via orthology, IEA based on Pltp (Mmu)
- cal-3 (EF-hand domain-containing protein): marker via orthology, IEA based on CALML5 (Hsa)
- cnp-2 (Calcineurin-interacting protein 2): marker via orthology, IEA based on MUC1 (Hsa)
- dgat-2 (Acyltransferase): implicated via orthology, IEA based on Awat2 (Mmu)
- fard-1 (Fatty acyl-CoA reductase): implicated via orthology, IEA based on Far2 (Mmu)
- nex-3 (Annexin): marker via orthology, IEA based on ANXA1 (Hsa)
- sod-1 (Superoxide dismutase): implicated via orthology, IEA based on Sod1 (Mmu)
- sod-5 (Superoxide dismutase): implicated via orthology, IEA based on Sod1 (Mmu)
- T01D3.6 (IgGFc-binding protein-like): implicated via orthology, IEA based on Muc5ac (Mmu)
- T19C3.5 (LBP/BPI/CETP family protein): implicated via orthology, IEA based on Pltp (Mmu)
- Y46B2A.3 (Fibrinogen C-terminal domain-containing protein): marker via orthology, IEA based on MUC1 (Hsa)
- Y53G8B.2 (Acyltransferase): implicated via orthology, IEA based on Awat2 (Mmu)
- ZC513.2 (Lipid-binding serum glycoprotein C-terminal domain-containing protein): implicated via orthology, IEA based on Pltp (Mmu)

Further genes annotated to more specific terms (19):
zmp-6, cah-5, nhr-23, dve-1, Y38H6C.8, cyp-29A4, hrpf-2, K03B8.6, cah-6, poml-2, clec-86, sta-1, cah-3, zmp-5, poml-4, poml-3, T22C1.6, mec-6, ptpn-22

Identifier: DOID:10140
Synonyms: dry eye disease; dry eye syndromes; tear film insufficiency
Parent terms: is a lacrimal apparatus disease
Child terms with annotated genes: Sjogren's syndrome (19)
